Organism: Mus musculus
Source: Gene Ontology annotations
Aspect: molecular function
Evidence codes: IEA electronic annotation; ISO sequence orthology

Genes annotated directly (1):
- Fasn (fatty acid synthase): enables, IEA; ISO

GO term: [acyl-carrier-protein] S-acetyltransferase activity
Catalysis of the reaction: acetyl-CoA + [acyl-carrier protein] = CoA + acetyl-[acyl-carrier protein].
Identifier: GO:0004313
Synonyms: [acyl-carrier protein] S-acetyltransferase activity; ACP S-acetyltransferase activity
Parent terms: is a S-acetyltransferase activity
